# loperamide

Organism: Homo sapiens
Source: DSigDB
Evidence: ChEMBL activity

Targets (6):
- TSHR (thyroid stimulating hormone receptor): Potency 1258.9 nM
- MTOR (mechanistic target of rapamycin kinase): Potency 13091.8 nM; Potency 18492.7 nM
- CYP2D6 (cytochrome P450 family 2 subfamily D member 6 (gene/pseudogene)): AC50 15.85 nM; AC50 10000.0 nM; Potency 25118.9 nM; Potency 15.8 nM
- CYP3A4 (cytochrome P450 family 3 subfamily A member 4): Potency 5011.9 nM
- TP53 (tumor protein p53): Potency 31622.8 nM
- TEK (TEK receptor tyrosine kinase)
